Organism: Homo sapiens
Source: Enrichr library Virus-Host PPI P-HIPSTer 2020
Set type: human proteins that interact, or are predicted to interact, with a virus or viral protein
Resource: http://phipster.org/

Genes (52):
BRCA1, EZR, STAT3, VCP, MSN, APP, YWHAZ, TP53, LILRB1, SRC, F2, ATM, NPM1, ABL1, YWHAE, CALR, YWHAB, TRAF2, YWHAQ, DIAPH1, YWHAG, CSNK2A1, HSP90AB1, ESR1, TERF1,
VCAM1, PKM, TERF2, YWHAH, SQSTM1, SRPK2, CD8A, FN1, BAG3, CUL3, SUMO2, TAP2, EVL, WASF1, CTNNB1, HSP90AA1, GRB2, CBX5, SFN, CDK2, FASLG, PLEC, STAT1, EP300, VARS1,
TRIB3, CUL1

Gene set: Norovirus Hu/GII-4/CBNU2/2007/KR full_polyprotein 1..1699
